PMC5666340 F4
Homo sapiens, Enrichr library PFOCR Pathways 2023

Study: PMC5666340
Set type: genes read from a pathway figure of a published paper
Resource: https://pfocr.wikipathways.org/

Genes (10):
TLR2, STAT1, TBK1, IL1B, IRF1, TIRAP, TLR4, TRAF6, MYD88, IRF3
